Organism: Caenorhabditis elegans
Source: WormEnrichr library GO Biological Process GeneRIF Predicted zscore
Set type: genes predicted for the term from their co-expression with genes already linked to it

Genes (200):
T04B8.5, ddr-2, F43B10.1, mgl-2, unc-44, F54D1.6, egl-44, deb-1, ncam-1, gly-6, smp-1, mrp-1, pat-12, apa-2, gfrl-1, ldb-1, inx-13, dyc-1, kin-2, plx-2, lin-17, cdh-1, slo-1, rgl-1, W06H8.6,
ncx-2, hda-4, unc-73, unc-70, tmem-24, frm-5.1, plx-1, rig-3, nlg-1, unc-82, aex-3, M02E1.1, mpz-1, gbb-1, F28C1.3, jph-1, nhr-14, gid-2, F14B8.5, fdgt-1, tpa-1, T13H5.1, F13D2.1, myrf-2, apl-1,
unc-16, Y64G10A.7, soc-3, unc-36, inx-1, pef-1, Y43F8C.3, cst-2, mig-38, klp-3, tag-278, unc-53, wdfy-3, T19C3.4, cca-1, ephx-1, acs-17, toe-4, sma-9, dep-1, C34C12.6, B0198.3, peb-1, miz-1, rpm-1,
C14A4.12, W03G11.4, inx-10, hlh-30, T28D6.4, klc-2, nhr-3, F25F8.1, dys-1, T01E8.1, lev-10, tax-6, ptp-1, soc-2, lrch-1, rga-5, jac-1, F32B5.7, C34F6.10, egl-19, nep-21, gon-2, syg-1, let-756, pamn-1,
F10G8.8, ajm-1, zag-1, nlr-1, ace-2, itx-1, T23F2.2, bar-1, dgk-1, F46G10.2, fln-2, ZC190.4, F26F12.3, cfi-1, tln-1, nhr-97, kin-36, rig-1, hif-1, egl-15, zoo-1, shn-1, par-1, tmc-2, dip-2,
plc-1, ddr-1, rig-6, egl-8, frm-3, lin-14, F55H12.3, vab-10, pat-2, nhx-4, kin-29, hum-4, acy-1, K09F5.6, unc-83, clc-8, spv-1, bug-1, pitp-1, bam-2, zfh-2, camt-1, pry-1, zfp-1, dre-1,
oac-46, rbc-1, alg-1, ncr-1, wdr-62, hir-1, lin-59, unc-103, pan-1, unc-68, syg-2, asd-2, egl-10, gei-1, eps-8, frm-7, inx-5, kpc-1, atgp-1, mig-39, unc-49, magu-4, exc-7, ist-1, dlk-1,
rsf-1, mab-31, frm-2, K05F1.6, spc-1, nhr-173, uig-1, hlb-1, unc-13, tub-2, mlk-1, dnbp-1, acy-3, tps-1, kcc-2, toca-1, klp-4, madd-2, exc-5, sup-37, R03H10.2, ttyh-1, sem-4, ptp-3, blmp-1

Gene set: BMP signaling pathway (GO:0030509)
